Organism: Homo sapiens
Source: Alliance of Genome Resources disease annotations
Evidence codes: IAGP association of genotype and phenotype; IDA direct assay; IEP expression pattern

Associated genes (12):
- PF4 (platelet factor 4): marker, IEP PMID:26283469
- CRP (C-reactive protein): implicated, IDA PMID:17014014
- CD40LG (CD40 ligand): implicated, IDA PMID:16188945
- HLA-DQB1 (major histocompatibility complex, class II, DQ beta 1): implicated, IAGP PMID:11157139
- PPBP (pro-platelet basic protein): marker, IEP PMID:26283469
- PROC (protein C, inactivator of coagulation factors Va and VIIIa): implicated, IDA PMID:25196808
- CCL5 (C-C motif chemokine ligand 5): marker, IEP PMID:26283469
- HLA-DQA1 (major histocompatibility complex, class II, DQ alpha 1): implicated, IAGP PMID:11157139
- PF4V1 (platelet factor 4 variant 1): marker, IEP PMID:26283469
- HLA-DRB1 (major histocompatibility complex, class II, DR beta 1): implicated, IAGP PMID:11157139
- APOH (apolipoprotein H): implicated, IDA PMID:24642748
- PLAT (plasminogen activator, tissue type): implicated, IDA PMID:16320350

Disease: antiphospholipid syndrome
An autoimmune disease that is characterized by recurrent venous or arterial thrombosis and/or fetal losses associated with characteristic elevated levels of antibodies directed against membrane anionic phospholipids (anticardiolipin).
Identifier: DOID:2988
Synonyms: Anti Phospholipid Antibody Syndrome; Antiphospholipid Antibody Syndrome; antiphospholipid antibody syndromes; anti phospholipid syndrome; APS; Hughes syndrome
Parent terms: is a autoimmune disease of cardiovascular system; is a syndrome
